Compound: PD230593
Species: Homo sapiens
Database: Probes & Drugs

Targets (11):
- PDLIM7 (PDZ and LIM domain 7): cellular pActivity 4.32
- NPC1 (NPC intracellular cholesterol transporter 1): biochemical pActivity 6.25
- RAB9A (RAB9A, member RAS oncogene family): biochemical pActivity 6.3
- PKM (pyruvate kinase M1/2): biochemical pActivity 4.9
- GAA (alpha glucosidase): biochemical pActivity 4.3
- SMN1 (survival of motor neuron 1, telomeric): biochemical pActivity 5.7
- MAPT (microtubule associated protein tau): biochemical pActivity 4.8
- RORC (RAR related orphan receptor C): biochemical pActivity 5.38
- PHKA2 (phosphorylase kinase regulatory subunit alpha 2): biochemical pActivity 4.8
- TP53 (tumor protein p53): biochemical pActivity 4.85
- AMPC: biochemical pActivity 4.6
